GO term: positive regulation of cellular response to insulin stimulus
Species: Bos taurus
Database: Gene Ontology annotations
Description: Any process that activates or increases the frequency, rate or extent of cellular response to insulin stimulus.
Identifier: GO:1900078
Synonyms: up regulation of cellular response to insulin stimulus; up-regulation of cellular response to insulin stimulus; upregulation of cellular response to insulin stimulus
Parent terms: is a positive regulation of cellular process; is a positive regulation of response to stimulus; is a regulation of cellular response to insulin stimulus
Regulates: positively regulates cellular response to insulin stimulus
Child terms with annotated genes: positive regulation of insulin receptor signaling pathway (10)
Aspect: biological process
Evidence codes: IEA electronic annotation

Genes annotated directly (1):
- ECHDC3 (enoyl-CoA hydratase domain containing 3): involved in, IEA

Further genes annotated to more specific terms (10):
- C1QTNF12 (C1q and TNF related 12)
- CTSD (cathepsin D)
- ERFE (erythroferrone)
- GKAP1 (G kinase anchoring protein 1)
- IGF2 (insulin like growth factor 2)
- IRS1 (insulin receptor substrate 1)
- NR1H4 (nuclear receptor subfamily 1 group H member 4)
- PTPN1 (protein tyrosine phosphatase non-receptor type 1)
- SIRT1 (sirtuin 1)
- SORL1 (sortilin related receptor 1)
